Aleutian mink disease parvovirus (STRAIN G): curated Gene Ontology annotations
Source: UniProt-GOA
Evidence codes: IDA direct assay; IMP mutant phenotype; ISS sequence or structural similarity

viral DNA genome replication (biological process, GO:0039693)
- Q84361 (Non-structural protein NS2): involved in, IMP PMID:24606679

T=1 icosahedral viral capsid (cellular component, GO:0039615)
- P24029 (Capsid protein VP1): part of, IDA PMID:10400786

host cell nucleus (cellular component, GO:0042025)
- Q84362 (Non-structural protein NS3): part of, IDA PMID:24606679

viral replication complex (cellular component, GO:0019034)
- NS1 (Initiator protein NS1): part of, IDA PMID:24606679
- Q84361: part of, IDA PMID:24606679

ATP hydrolysis activity (molecular function, GO:0016887)
- NS1: enables, ISS
